Organism: Homo sapiens
Source: miEAA, HMDD precursor

microRNAs (83):
hsa-mir-221, hsa-mir-24-2, hsa-mir-27b, hsa-mir-30a, hsa-mir-28, hsa-mir-134, hsa-let-7b, hsa-mir-424, hsa-mir-215, hsa-mir-143, hsa-mir-29b-2, hsa-mir-149, hsa-mir-146a, hsa-mir-30b, hsa-mir-378a, hsa-mir-19a, hsa-mir-199a-1, hsa-mir-142, hsa-mir-376c, hsa-mir-145, hsa-mir-20a, hsa-mir-765, hsa-mir-200a, hsa-mir-136, hsa-mir-16-1,
hsa-mir-93, hsa-mir-636, hsa-mir-34a, hsa-mir-491, hsa-mir-130a, hsa-mir-431, hsa-mir-1-1, hsa-mir-23b, hsa-mir-33a, hsa-mir-224, hsa-mir-448, hsa-mir-29c, hsa-mir-21, hsa-mir-182, hsa-mir-373, hsa-mir-192, hsa-mir-1-2, hsa-mir-200b, hsa-mir-638, hsa-mir-342, hsa-mir-372, hsa-mir-30d, hsa-mir-942, hsa-mir-122, hsa-mir-155,
hsa-mir-23a, hsa-mir-196a-2, hsa-mir-107, hsa-mir-24-1, hsa-mir-196a-1, hsa-mir-26b, hsa-mir-199a-2, hsa-mir-758, hsa-mir-222, hsa-let-7d, hsa-mir-199b, hsa-mir-27a, hsa-mir-1181, hsa-mir-16-2, hsa-mir-126, hsa-mir-17, hsa-mir-30c-2, hsa-mir-15b, hsa-mir-196b, hsa-mir-557, hsa-mir-296, hsa-mir-150, hsa-mir-449a, hsa-mir-181a-2, hsa-let-7f-5p,
hsa-mir-185, hsa-mir-29b-1, hsa-mir-148a, hsa-mir-29a, hsa-mir-30c-1, hsa-mir-503, hsa-mir-629, hsa-mir-181c

microRNA set: Hepatitis C Virus Infection
